GO term: tRNA 3'-end processing
Species: Sus scrofa
Database: Gene Ontology annotations
Description: The process in which the 3' end of a pre-tRNA molecule is converted to that of a mature tRNA.
Identifier: GO:0042780
Synonyms: tRNA 3' processing
Parent terms: is a tRNA processing; is a RNA 3'-end processing
Child terms with annotated genes: tRNA 3'-terminal CCA addition (3); mitochondrial tRNA 3'-end processing (4)
Aspect: biological process
Evidence codes: IBA biological aspect of ancestor; IEA electronic annotation; ISS sequence or structural similarity

Genes annotated directly (1):
- PTCD1 (pentatricopeptide repeat domain 1): involved in, ISS; IBA; IEA

Genes annotated directly: involved in, IEA (5):
- ELAC2 (elaC ribonuclease Z 2)
- TRMT10C (tRNA methyltransferase 10C, mitochondrial RNase P subunit)
- SSB (small RNA binding exonuclease protection factor La)
- ELAC1 (elaC ribonuclease Z 1)
- HSD17B10 (hydroxysteroid 17-beta dehydrogenase 10)

Further genes annotated to more specific terms (1):
- TRNT1 (tRNA nucleotidyl transferase 1)
